Organism: Homo sapiens
Source: Harmonizome dataset PFOCR Pathway Figure Associations 2023
Set type: pathway

Genes (11):
- TRAF3 (TNF receptor associated factor 3)
- TBK1 (TANK binding kinase 1)
- TLR3 (toll like receptor 3)
- CD14 (CD14 molecule)
- IRF3 (interferon regulatory factor 3)
- IRAK1 (interleukin 1 receptor associated kinase 1)
- TRAF6 (TNF receptor associated factor 6)
- TLR7 (toll like receptor 7)
- IRF7 (interferon regulatory factor 7)
- TLR8 (toll like receptor 8)
- IRAK4 (interleukin 1 receptor associated kinase 4)

Gene set: PMC2593077__F2
Hepatitis C and Innate Immunity - Recent Advances (Pathway Figure Optical Character Recognition, )
Study: PMC2593077
Link: https://pfocr.wikipathways.org/figures/PMC2593077__F2.html
